Gene list: Congenital myasthenic syndromes with glycosylation defect ORPHA:353327
Species: Homo sapiens
Database: Enrichr library Orphanet Augmented 2021
Set type: genes associated with a disease
Resource: http://www.orphadata.org/

Genes (105):
PSMD14, GMPPB, MTCH2, NIPA2, NIP7, SEC61A1, SLC35B1, SIL1, SLC35A2, GMPPA, ORMDL2, GARS1, PMM2, COA4, DNAJB11, RPN1, PRDX4, ALG2, TLCD1, HM13, ARF4, HSPA5, ALG5, YIF1A, APTX,
PDIA3, SEC23B, TMCO1, ALG14, TUBA1C, FAF2, MYDGF, GNPNAT1, METTL1, RPN2, LRRC59, STT3A, SRPRB, TIMM17A, UAP1, CANX, FICD, ACY1, JAGN1, SELENOS, GFPT1, ALG3, ALG8, TMED9, MANF,
PSMB2, DDOST, POLR1C, TMEM208, COPB2, PSMC2, ALDH18A1, PDIA6, UGDH, RARS1, SURF4, DPAGT1, ALG1, PRRC1, PDIA4, VPS25, DOLK, EIF3I, TBL2, CCDC47, COPB1, YIPF5, SEC61B, SMIM15, NSDHL,
TMED10, MRPL17, PDIA5, OSTC, GORASP2, TMEM214, TM9SF1, TMX2, SLC35B2, HYOU1, KDELR2, SHMT2, MAGT1, SLC39A7, ARFIP2, TFG, SEC13, LRRC42, LMAN1, ARL1, MESD, PSMA5, MRPS16, SSR3, VCP,
TMEM39A, GALE, TCTN3, NANS, TMED2
